Organism: Homo sapiens
Source: Harmonizome dataset COMPARTMENTS Curated Protein Localization Evidence Scores 2025
Set type: cellular component
Association: protein-cellular component associations by integrating evidence from manual literature curation
Measurement: association by literature curation

Genes (332):
FAM161A, AFG2B, CEP104, CDC16, KLHL21, HMMR, VPS4A, VPS4B, CEP95, LSM14A, CDC27, KIF14, CETN1, STAG2, NPM1, MAP9, ARHGEF7, TPR, CEP44, JTB, RACGAP1, ECT2, GIT1, CCDC117, OR2A4,
CDC25B, BOD1, MAEA, RAB11A, TBCK, PMEPA1, MAD2L1BP, HSF1, TBL1X, CUL3, ANXA11, PAFAH1B1, CSPP1, PIN4, HAUS7, AGBL5, FLCN, RCC2, LIMK2, AUNIP, PARP4, CIAO1, NCAPG, HECW2, CCSAP,
AFG2A, EML4, BIRC6, NCOR1, KATNA1, BUB1B, KIF20A, CTDP1, KAT5, DCDC1, CSNK1D, MAD1L1, DCUN1D5, TTL, HAUS8, EML3, WNK1, CEP19, CYLD, HAUS1, HAUS2, HAUS5, HAUS4, CDC42, HAUS6,
LATS1, LATS2, PKP4, MZT1, MTCL1, LUZP1, KATNB1, TPPP, CFAP53, SPAG5, CHAMP1, CENPV, EVI5, TNKS, RASSF1, SMC1A, KATNAL1, KATNAL2, PLK1, KIF22, SPICE1, CCDC69, UMOD, GMNN, CEP295,
CENPF, BCCIP, TBCCD1, KNTC1, FAM110A, ARL3, ANKRD53, TUBGCP3, CEP162, SPOUT1, SGO1, CIAO2B, MAP4, MAD2L2, ALMS1, CAPN6, PINX1, MTUS1, RMDN1, RMDN3, POLG2, KIF16B, HASPIN, MAD2L1, CEP128,
SPAST, DYNC1I1, NDEL1, MAP10, TRAPPC14, BEX4, SEPTIN12, CALM1, CALM3, CALM2, AAAS, SKA1, RTRAF, NUP62, ANAPC7, ANAPC5, POC1B, POC1A, SPDL1, FBF1, MMS19, ZW10, SKA2, HDAC3, TPT1,
CCDC57, IKBKG, SMC3, ARL8B, ARL8A, DAPK3, GPSM2, MAPKBP1, CLTCL1, DDX11, MZT2B, SBDS, CDK1, TBL1XR1, NEK6, ALPK3, ALPK1, EFHC1, DYNC1LI1, ATAT1, CSAG1, PKHD1, ARL2BP, ERCC2, CBX3,
CEP85, CEP89, CKAP5, HNRNPU, CBX1, DYNLL1, UNC119, RPS3, SLC25A5, CCAR2, PHLPP2, CEP63, HNF4G, KAT14, GOLGA2, TUBB8, TUBB2B, NEXMIF, TUBB6, TUBB2A, TUBB3, TUBB8B, RNF103-CHMP3, TTK, TMEM9,
SACK1D, TUBB4B, CDC7, MBIP, CLTC, CDC6, CCNB1, PMF1-BGLAP, ASPM, ZZZ3, YPEL5, HSPA2, TUBB4A, INPPL1, PYCR3, WAPL, DCDC2, EPB41, GPX2, SGF29, NGRN, KIF15, MYF6, MZT2A, RGS14,
CHMP1B, TUBB, YEATS2, DSN1, CXCR2, CHMP2B, CHMP2A, ODAM, KLHL22, CKAP2L, CDC20, MIS12, CSNK1A1, PTPN7, TFDP2, KIF4A, TADA2A, PRKD2, TADA3, CHMP6, SKA3, MAP1S, CHMP4C, CHMP4B, LRIF1,
CHMP5, CHMP7, BCL2L10, KATNBL1, NDE1, CKAP2, DIAPH1, WDR5, CHMP1A, NEDD9, MAPK1, RMDN2, NUDC, DLGAP5, SHCBP1L, NUDCD2, MISP, TPX2, DR1, DCTN1, CENPE, IQCB1, NUMA1, RNASE7, KIF23,
KANSL1, SIRT2, FBXO5, SLC34A1, TRAT1, KNSTRN, KIF20B, TACC3, ZWILCH, HEPACAM2, TAF1D, CD180, KIF11, KAT2A, KAT2B, TOPORS, NIN, CLASP1, NUSAP1, KIFC2, KIFC1, CDCA8, KIF18B, EMD, CDC14C,
CDC14A, CDK5RAP2, HAUS3, KASH5, PRC1, SAC3D1, BIRC5, CLASP2, SPATA17, PLK3, MAPRE2, TUBG2, UHRF1, TUBG1, AURKC, PLK2, AURKB, AURKA, KIF18A, ZNF367, ESPL1, INCENP, NEDD1, ANKFN1, USP44,
KIF2B, WDR62, KIF2C, KIF2A, MAPRE3, MAPRE1, PSRC1

Gene set: Spindle
The array of microtubules and associated molecules that forms between opposite poles of a eukaryotic cell during mitosis or meiosis and serves to move the duplicated chromosomes apart. (Gene Ontology, GO_0005819)
Link: http://amigo.geneontology.org/amigo/term/GO:0005819
